cytosine transport
Candida albicans SC5314, Gene Ontology annotations

The directed movement of cytosine, 4-amino-2-hydroxypyrimidine, into, out of or within a cell, or between cells, by means of some agent such as a transporter or pore.

Identifier: GO:0015856
Synonyms: cytosine transmembrane transport
Parent terms: is a pyrimidine nucleobase transport
Aspect: biological process
Evidence codes: IBA biological aspect of ancestor; IDA direct assay

Genes annotated directly (2):
- FCY21 (purine-cytosine permease): acts upstream of or within, IDA PMID:16923723 | involved in, IBA
- FCY2 (Fcy2p): involved in, IBA
